GO term: positive regulation of cardioblast differentiation
Species: Sus scrofa
Database: Gene Ontology annotations
Description: Any process that activates or increases the frequency, rate or extent of cardioblast differentiation, the process in which a relatively unspecialized mesodermal cell acquires the specialized structural and/or functional features of a cardioblast. A cardioblast is a cardiac precursor cell. It is a cell that has been committed to a cardiac fate, but will undergo more cell division rather than terminally differentiating.
Identifier: GO:0051891
Synonyms: up regulation of cardioblast differentiation; up-regulation of cardioblast differentiation; upregulation of cardioblast differentiation
Parent terms: is a regulation of cardioblast differentiation; is a positive regulation of cardiocyte differentiation; is a positive regulation of stem cell differentiation
Regulates: positively regulates cardioblast differentiation
Aspect: biological process
Evidence codes: IEA electronic annotation; ISS sequence or structural similarity

Genes annotated directly (2):
- TBX5 (T-box transcription factor 5): involved in, IEA
- TGFB2 (transforming growth factor beta 2): involved in, ISS
